Organism: Homo sapiens
Source: ChEA3 tissue library, other lower GI
Content: genes co-expressed with the factor in samples of this tissue

Co-expressed genes (300):
TEX15, TMPRSS11A, IL1RAPL2, AP000857.2, MTND4LP9, PAX9, COL21A1, CTB-56J15.1, PAICSP4, ZNF804B, TEX47, RPL18AP14, RP11-424I3.1, TP63, RP11-292B8.2, LDHAL6DP, SOX2, RPS3AP42, HNRNPCP6, OR5P2, SOX21, SLITRK6, SCEL, PPP1R3A, DUTP3,
RP11-479F13.1, LHX8, FBN2, DPPA2P1, ANKRD20A10P, AGKP1, RARB, HAPLN1, PTPRZ1, OR5P4P, OR5P3, VN1R76P, PEG3, RP11-342L8.2, HINT2P1, GPR87, OR5E1P, GRHL3, RP11-777B9.1, RBM17P3, RANP2, HS6ST2, RP11-556O9.3, KIAA0408, TXNP5,
CAPNS2, SERPINE4P, NDUFB4P2, STOX2, DNAJA1P4, RP11-119H12.4, USP9YP28, RP11-673D15.8, YWHAQP9, HFM1, RP6-60B16.1, RP11-169K19.1, RP11-656G20.1, PDE5A, AC019070.1, FAT3, CEP97, PPP1R12A, RP1-62D2.4, IL1RAPL1, RBM17P2, LUZP2, NFU1P2, RAD51AP2, CTD-2530H12.5,
CTC-303L1.1, AC002127.2, RPL17P19, SEPTIN14P12, TATDN2P3, ELF5, IBSP, PLAG1, OVCH2, RP11-209D20.2, ZIK1, RP11-119H12.3, NUDT19P4, ZNF678, OFD1P4Y, OXGR1, RP11-311B14.1, RFTN2, NEXMIF, RP11-491H9.3, MTND6P32, SNX2P2, FAT4, OR52E7P, LRRTM3,
TRPC6, RP11-263K4.1, PTBP2, HIGD1AP17, MAPK10, GPR139, PYGO1, RIF1, RP11-160H12.3, CTC-830E23.1, CNTNAP2, SSBP2, MAGEE2, CFL1P7, GYPB, SDAD1P4, CDY4P, CADM2, AC005307.3, GABRA1, TAS2R31, CCDC88A, NWD2, RBMS3, RP11-232D9.4,
RP1-106C24.1, RP11-5N19.3, PSMA6P1, CAPNS1P1, FOXP2, ZNF644, MTCYBP32, SGO1P1, RGS17, PCM1, RP11-261B23.2, TAS2R19, AC133141.1, NRXN1, NUDT4, GOT2P1, RP11-797J4.1, CDH26, RO60, AMELX, SAMTOR, SPARCL1, DUTP2, RP11-87N24.1, KLHL4,
SEMA3C, HECTD2, OGN, GPR22, GABRB3, ZGRF1, ZSCAN12, ST13P16, GXYLT1P3, ST6GALNAC3, BRCA2, KITLG, CDIN1, TBX5, ZNF285CP, NLGN1, NEUROD4, CSMD1, SLITRK2, AMER2, KCNT2, ZBTB37, MATR3, SH3GL3, PPIP5K2,
ZFP1, ACVR2B, AC098592.7, LRRN3, RP11-47I22.4, CNTNAP3B, LDHAL6CP, CNTNAP4, CACNB4, RAB9B, EIF4A1P12, ITGA8, WNK3, CTD-2146O16.1, RP11-777B9.5, PCDH18, RPS15AP3, NDUFB11P1, ADGRL2, SENP6, ZFAND4, RP11-415D17.1, PAPOLG, ETAA1, RP11-753G20.2,
RP11-526I8.2, RP11-17G11.1, ZEB2, EFCAB7, ZNF639, NCAM2, NRK, ZNF184, RALGPS2, ACTR6P1, PAX1, DMRTA2, MAB21L3, KLF12, HACE1, DOK6, THAP12, MIB1, RASSF9, CCDC15, RP13-395E19.4, RP11-762B21.5, APPBP2, TOGARAM1, RP11-351O1.3,
ARPP21, ZNF518B, MTND1P6, NOVA1, LIFR, GABRB2, LSM1P1, ZC3HAV1L, FAM47A, SLC66A2P1, RP11-111A24.2, TAS2R64P, ZNF594, RASA2, ZNF354C, ZMAT4, HMGCLL1, HOXA2, DYNC2H1, RP11-536C10.3, ZNF484, RP11-576C2.1, OR11A1, CCNT2, RP11-780M14.1,
ZNF624, TAS2R50, MTMR9, CLASP2, GAS2, HECTD1, HNRNPA1P29, PABPC1P7, PKIA, MEOX2, SNRPGP1, CDK6, CENPI, TBL1XR1, PLS3, SMAD5, STIL, PGAP1, PSMA6P4, RCBTB2, AC008914.1, HS3ST5, PMP2, ZNF568, PHACTR2P1,
RP11-416A17.1, TET1, ACTR3BP4, RTTN, ZNF627, DNM1L, ZNF287, BMPR1A, DCP2, N4BP2L2, TAS2R14, CTD-2566J3.2, ZNF121, ZNF180, ZMYM1, CNTN4, SOX11, LRP6, AP000866.1, SMU1, NSD3, TAF2, GPBP1, N4BP2, AC073052.1

Transcription factor: ZNF385D (zinc finger protein 385D)
